# Hypertensive retinopathy

Organism: Homo sapiens
Source: Enrichr library Jensen DISEASES
Set type: genes associated with a disease
Resource: http://diseases.jensenlab.org/

Genes (10):
- ALB (albumin)
- APCDD1 (APC down-regulated 1)
- CCAT1 (colon cancer associated transcript 1)
- CCS (copper chaperone for superoxide dismutase)
- FANCG (FA complementation group G)
- G3V1Q6
- NCOA6 (nuclear receptor coactivator 6)
- PSMD9 (proteasome 26S subunit, non-ATPase 9)
- REN (renin)
- SAP30BP (SAP30 binding protein)
